WRKY65 binding targets (part 1 of 2)
Arabidopsis thaliana, Plant Cistrome DAP-seq (O'Malley et al. 2016)

Family: WRKY
Product: WRKY DNA-binding protein 65
GEO sample: GSM1925730
Assay: DAP-seq on native, methylated leaf genomic DNA
Peaks: 8935
Target rule: peak summit from 1,000 bp upstream to 200 bp downstream of the gene start

Genes with a peak near their start (3333):
3BETAHSD/D1, 5PTase12, A/N-InvD, AAC2, AAE18, AAE5, AAP8, AAT1, ABA2, ABAP1, ABCB11, ABCB12, ABCB17, ABCB24, ABCB4, ABCC11, ABCG19, ABCG28, ABCG30, ABCG37, ABCG40, ABCG41, ABCG42, ABCI12, ABIL1,
ACA.l, ACA1, ACA10, ACA2, ACD6, ACLA-1, ACLA-3, ACO2, ACR6, ACS, ACS5, ACX1, ADR1-L1, ADSS, AGC2-1, AGD1, AGL105, AGL44, AGL57, AGL66, AGL91, AGL97, AGO4, AGO5, AGP11,
AGP2, AGP26, AGP6, AKR4C10, ALA3, ALAAT2, ALB1, ALD1, ALF5, ALG10, ALPHA DOX2, AMSH1, AMT1;1, AMT1;3, AMY2, ANL2, ANN5, AP3, APEM9, APG2, APK2B, APL1, APM1, APR3, APRL5,
APT1, APTX, ARC5, ARF1, ARFA1E, ARFD1A, ARI15, ARLA1C, ARO4, ARR6, ARSK1, ASB1, ASHR2, AT-HF, AT1G01100, AT1G01540, AT1G01660, AT1G01980, AT1G01990, AT1G02020, AT1G02030, AT1G02360, AT1G02475, AT1G02490, AT1G02590,
AT1G02610, AT1G02620, AT1G02670, AT1G02810, AT1G03030, AT1G03290, AT1G03370, AT1G03560, AT1G03590, AT1G03610, AT1G03660, AT1G03740, AT1G04330, AT1G04420, AT1G04500, AT1G04501, AT1G04540, AT1G04625, AT1G05020, AT1G05085, AT1G05140, AT1G05170, AT1G05220, AT1G05370, AT1G05450,
AT1G05550, AT1G05575, AT1G05660, AT1G05675, AT1G05700, AT1G05930, AT1G06002, AT1G06070, AT1G06135, AT1G06330, AT1G06790, AT1G06840, AT1G06923, AT1G07030, AT1G07160, AT1G07170, AT1G07175, AT1G07200, AT1G07310, AT1G07473, AT1G07476, AT1G08210, AT1G08340, AT1G08350, AT1G08360,
AT1G08670, AT1G09176, AT1G09195, AT1G09370, AT1G09410, AT1G09995, AT1G10000, AT1G10040, AT1G10050, AT1G10180, AT1G10190, AT1G10340, AT1G10385, AT1G10417, AT1G10530, AT1G10585, AT1G10652, AT1G10745, AT1G10900, AT1G11040, AT1G11050, AT1G11185, AT1G11240, AT1G11320, AT1G11370,
AT1G11490, AT1G11500, AT1G11540, AT1G11730, AT1G11740, AT1G11920, AT1G11925, AT1G11930, AT1G12030, AT1G12150, AT1G12160, AT1G12211, AT1G12380, AT1G12451, AT1G12760, AT1G12990, AT1G13000, AT1G13010, AT1G13310, AT1G13380, AT1G13480, AT1G13485, AT1G13605, AT1G13609, AT1G13750,
AT1G14170, AT1G14180, AT1G14260, AT1G14390, AT1G14450, AT1G14455, AT1G14550, AT1G14650, AT1G14688, AT1G14970, AT1G15030, AT1G15045, AT1G15090, AT1G15350, AT1G15400, AT1G15410, AT1G15450, AT1G15530, AT1G15540, AT1G15600, AT1G15610, AT1G15800, AT1G15810, AT1G15870, AT1G15885,
AT1G15890, AT1G16100, AT1G16225, AT1G16260, AT1G16270, AT1G16445, AT1G16570, AT1G16670, AT1G16930, AT1G17010, AT1G17160, AT1G17230, AT1G17450, AT1G17600, AT1G17610, AT1G17640, AT1G17850, AT1G17860, AT1G18335, AT1G18382, AT1G18850, AT1G19020, AT1G19025, AT1G19210, AT1G19240,
AT1G19310, AT1G19380, AT1G19410, AT1G19485, AT1G19860, AT1G19880, AT1G20040, AT1G20310, AT1G20380, AT1G20410, AT1G20515, AT1G20640, AT1G20770, AT1G21000, AT1G21280, AT1G21281, AT1G21326, AT1G21380, AT1G21520, AT1G21928, AT1G22040, AT1G22320, AT1G22330, AT1G22403, AT1G22550,
AT1G22651, AT1G22720, AT1G22730, AT1G22810, AT1G23100, AT1G23120, AT1G23201, AT1G23330, AT1G23510, AT1G23560, AT1G23610, AT1G23710, AT1G23720, AT1G23830, AT1G23840, AT1G24062, AT1G24210, AT1G24320, AT1G24330, AT1G24440, AT1G24485, AT1G25390, AT1G25460, AT1G25570, AT1G26100,
AT1G26130, AT1G26200, AT1G26270, AT1G26380, AT1G26410, AT1G26420, AT1G26430, AT1G26470, AT1G26640, AT1G26650, AT1G26690, AT1G26930, AT1G27020, AT1G27170, AT1G27180, AT1G27330, AT1G27695, AT1G27890, AT1G28250, AT1G28375, AT1G28390, AT1G28690, AT1G28710, AT1G28720, AT1G28740,
AT1G28750, AT1G28790, AT1G28800, AT1G28810, AT1G28840, AT1G28850, AT1G28860, AT1G28870, AT1G28880, AT1G28890, AT1G28910, AT1G28920, AT1G28930, AT1G28940, AT1G28950, AT1G28970, AT1G28980, AT1G28990, AT1G29160, AT1G29179, AT1G29180, AT1G29290, AT1G29530, AT1G29540, AT1G29600,
AT1G29670, AT1G29730, AT1G29740, AT1G30050, AT1G30060, AT1G30540, AT1G30550, AT1G30660, AT1G30700, AT1G30720, AT1G30730, AT1G30750, AT1G30755, AT1G30757, AT1G30780, AT1G30860, AT1G30910, AT1G31175, AT1G31220, AT1G32020, AT1G32470, AT1G32720, AT1G32928, AT1G32950, AT1G33230,
AT1G33320, AT1G33420, AT1G33430, AT1G33475, AT1G33590, AT1G33610, AT1G33612, AT1G33760, AT1G33840, AT1G33880, AT1G33900, AT1G33930, AT1G33970, AT1G34050, AT1G34320, AT1G34360, AT1G34420, AT1G34470, AT1G34570, AT1G34750, AT1G35210, AT1G35340, AT1G35430, AT1G35537, AT1G36622,
AT1G36970, AT1G43680, AT1G44020, AT1G44160, AT1G44740, AT1G44780, AT1G45015, AT1G45229, AT1G45231, AT1G45238, AT1G45240, AT1G45242, AT1G45244, AT1G45246, AT1G47370, AT1G47400, AT1G47497, AT1G48070, AT1G48080, AT1G48200, AT1G48220, AT1G48280, AT1G48640, AT1G48970, AT1G48990,
AT1G49020, AT1G49030, AT1G49032, AT1G49290, AT1G49390, AT1G49450, AT1G49800, AT1G49870, AT1G49900, AT1G50180, AT1G50740, AT1G50750, AT1G50910, AT1G50920, AT1G51270, AT1G51370, AT1G51620, AT1G51645, AT1G51790, AT1G51805, AT1G51820, AT1G51823, AT1G51850, AT1G51860, AT1G51890,
AT1G52200, AT1G52530, AT1G52710, AT1G52720, AT1G52780, AT1G53110, AT1G53120, AT1G53163, AT1G53200, AT1G53325, AT1G53330, AT1G53350, AT1G53366, AT1G53370, AT1G53620, AT1G53625, AT1G53633, AT1G53635, AT1G53660, AT1G53710, AT1G53930, AT1G54240, AT1G54355, AT1G54450, AT1G54700,
AT1G54880, AT1G55270, AT1G55365, AT1G55430, AT1G55440, AT1G55450, AT1G55460, AT1G55535, AT1G55690, AT1G55700, AT1G55830, AT1G55928, AT1G55980, AT1G56060, AT1G56140, AT1G56180, AT1G56415, AT1G56460, AT1G56540, AT1G57700, AT1G57720, AT1G58050, AT1G58055, AT1G58060, AT1G58070,
AT1G58225, AT1G59570, AT1G59740, AT1G59835, AT1G59910, AT1G59960, AT1G59970, AT1G60340, AT1G60380, AT1G60420, AT1G60783, AT1G60830, AT1G60900, AT1G61270, AT1G61370, AT1G61400, AT1G61420, AT1G61460, AT1G61470, AT1G61480, AT1G61550, AT1G61620, AT1G61750, AT1G62010, AT1G62110,
AT1G62250, AT1G62270, AT1G62301, AT1G62320, AT1G62840, AT1G63230, AT1G63522, AT1G63530, AT1G63570, AT1G63580, AT1G63730, AT1G63740, AT1G63750, AT1G63860, AT1G64330, AT1G64385, AT1G64680, AT1G64830, AT1G64840, AT1G64910, AT1G65481, AT1G65483, AT1G65486, AT1G65500, AT1G65510,
AT1G65690, AT1G65720, AT1G65845, AT1G65850, AT1G66080, AT1G66090, AT1G66780, AT1G66830, AT1G66910, AT1G67050, AT1G67270, AT1G67310, AT1G67540, AT1G67620, AT1G67635, AT1G67670, AT1G67910, AT1G67920, AT1G67930, AT1G68110, AT1G68140, AT1G68180, AT1G68630, AT1G68730, AT1G68860,
AT1G68872, AT1G68940, AT1G68945, AT1G69000, AT1G69030, AT1G69050, AT1G69350, AT1G69430, AT1G69450, AT1G69520, AT1G69660, AT1G69790, AT1G69900, AT1G69980, AT1G70100, AT1G70185, AT1G70209, AT1G70420, AT1G70590, AT1G70810, AT1G70970, AT1G71070, AT1G71080, AT1G71200, AT1G71280,
AT1G71520, AT1G71691, AT1G71730, AT1G71740, AT1G71910, AT1G72060, AT1G72110, AT1G72125, AT1G72200, AT1G72290, AT1G72860, AT1G72870, AT1G72880, AT1G72900, AT1G73325, AT1G73340, AT1G73655, AT1G73740, AT1G73875, AT1G73970, AT1G74220, AT1G74270, AT1G74280, AT1G74290, AT1G74300,
AT1G74360, AT1G74370, AT1G74440, AT1G74448, AT1G74640, AT1G74680, AT1G74750, AT1G74770, AT1G74780, AT1G74790, AT1G74840, AT1G74870, AT1G75163, AT1G75200, AT1G75210, AT1G75300, AT1G75510, AT1G75710, AT1G75770, AT1G75900, AT1G76070, AT1G76120, AT1G76330, AT1G76350, AT1G76380,
AT1G76440, AT1G76450, AT1G76580, AT1G76600, AT1G76610, AT1G76780, AT1G76970, AT1G77290, AT1G77330, AT1G77530, AT1G77620, AT1G77765, AT1G77770, AT1G77810, AT1G77815, AT1G78180, AT1G78190, AT1G78780, AT1G78830, AT1G78915, AT1G79130, AT1G79570, AT1G79600, AT1G80130, AT1G80290,
AT1G80450, AT1G80510, AT1G80520, AT1G80530, AT2G01010, AT2G01020, AT2G01021, AT2G01023, AT2G01400, AT2G01480, AT2G01560, AT2G01740, AT2G01790, AT2G02060, AT2G02515, AT2G02550, AT2G02730, AT2G02960, AT2G03250, AT2G03810, AT2G04046, AT2G04090, AT2G04115, AT2G04500, AT2G04680,
AT2G04740, AT2G04860, AT2G04925, AT2G05140, AT2G05160, AT2G06025, AT2G07180, AT2G07240, AT2G07687, AT2G12170, AT2G12461, AT2G13350, AT2G13665, AT2G14635, AT2G14878, AT2G15170, AT2G15300, AT2G15555, AT2G15640, AT2G15670, AT2G15780, AT2G15830, AT2G16530, AT2G16594, AT2G16595,
AT2G17043, AT2G17140, AT2G17723, AT2G17740, AT2G17760, AT2G17990, AT2G18110, AT2G18162, AT2G18200, AT2G18420, AT2G18690, AT2G19010, AT2G19050, AT2G19060, AT2G19130, AT2G19146, AT2G19700, AT2G19710, AT2G20110, AT2G20453, AT2G20562, AT2G20760, AT2G20830, AT2G20835, AT2G21160,
AT2G21230, AT2G21480, AT2G21520, AT2G21550, AT2G21840, AT2G21850, AT2G22030, AT2G22230, AT2G22280, AT2G22370, AT2G22580, AT2G22650, AT2G22795, AT2G22880, AT2G22942, AT2G23171, AT2G23200, AT2G23450, AT2G23520, AT2G23530, AT2G23820, AT2G23900, AT2G23945, AT2G23960, AT2G24130,
AT2G24300, AT2G24600, AT2G24620, AT2G24693, AT2G24735, AT2G25250, AT2G25310, AT2G25355, AT2G25410, AT2G25520, AT2G25735, AT2G25737, AT2G26360, AT2G26370, AT2G26380, AT2G26470, AT2G26970, AT2G27320, AT2G27389, AT2G27590, AT2G27660, AT2G28120, AT2G28200, AT2G28270, AT2G28450,
AT2G28460, AT2G28570, AT2G28620, AT2G28770, AT2G28940, AT2G28960, AT2G28970, AT2G28990, AT2G29065, AT2G29220, AT2G29250, AT2G29600, AT2G29790, AT2G29995, AT2G30180, AT2G30220, AT2G30560, AT2G30650, AT2G30840, AT2G30850, AT2G30985, AT2G31018, AT2G31345, AT2G31800, AT2G31810,
AT2G31862, AT2G31990, AT2G32030, AT2G32090, AT2G32110, AT2G32170, AT2G32220, AT2G32295, AT2G32415, AT2G32520, AT2G32580, AT2G32600, AT2G33140, AT2G33350, AT2G33435, AT2G33780, AT2G33847, AT2G33850, AT2G33890, AT2G33900, AT2G33910, AT2G33930, AT2G33940, AT2G33950, AT2G33960,
AT2G34315, AT2G34330, AT2G34350, AT2G34400, AT2G34580, AT2G34620, AT2G34810, AT2G34930, AT2G34950, AT2G35250, AT2G35260, AT2G35380, AT2G35790, AT2G35850, AT2G35910, AT2G36180, AT2G36210, AT2G36255, AT2G36260, AT2G36410, AT2G36440, AT2G36690, AT2G36885, AT2G37000, AT2G37310,
AT2G37440, AT2G37680, AT2G37780, AT2G37820, AT2G38250, AT2G38255, AT2G38550, AT2G38646, AT2G38823, AT2G38870, AT2G39040, AT2G39210, AT2G39415, AT2G39420, AT2G39500, AT2G39518, AT2G39530, AT2G39540, AT2G39580, AT2G39640, AT2G39960, AT2G39980, AT2G40010, AT2G40020, AT2G40113,
AT2G40600, AT2G40920, AT2G40990, AT2G40995, AT2G41020, AT2G41178, AT2G41451, AT2G41550, AT2G41640, AT2G41750, AT2G41810, AT2G41835, AT2G41945, AT2G42020, AT2G42060, AT2G42110, AT2G42170, AT2G42350, AT2G42360, AT2G42390, AT2G42690, AT2G42700, AT2G43140, AT2G43310, AT2G43590,
AT2G43620, AT2G43630, AT2G43690, AT2G43760, AT2G43780, AT2G43890, AT2G44090, AT2G44220, AT2G44360, AT2G44370, AT2G44380, AT2G44390, AT2G44400, AT2G44580, AT2G44760, AT2G44770, AT2G44920, AT2G45023, AT2G45360, AT2G45406, AT2G45434, AT2G45500, AT2G45620, AT2G45670, AT2G45730,
AT2G45850, AT2G45920, AT2G46150, AT2G46380, AT2G46535, AT2G46620, AT2G46690, AT2G46735, AT2G46910, AT2G46915, AT2G47115, AT2G47150, AT2G47380, AT2G47550, AT2G47630, AT2G47820, AT2G47950, AT2G48130, AT3G01202, AT3G01400, AT3G01513, AT3G01720, AT3G01730, AT3G01740, AT3G01820,
AT3G01830, AT3G01850, AT3G01860, AT3G01920, AT3G01961, AT3G01980, AT3G02080, AT3G02315, AT3G02320, AT3G02420, AT3G02430, AT3G02710, AT3G02790, AT3G02840, AT3G02910, AT3G03000, AT3G03150, AT3G03160, AT3G03272, AT3G03280, AT3G03500, AT3G03670, AT3G03680, AT3G03700, AT3G03828,
AT3G03845, AT3G04180, AT3G04184, AT3G04220, AT3G04250, AT3G04330, AT3G04360, AT3G04540, AT3G04545, AT3G04590, AT3G04600, AT3G04721, AT3G04732, AT3G04854, AT3G05390, AT3G05700, AT3G05727, AT3G05730, AT3G06142, AT3G06210, AT3G06220, AT3G06630, AT3G06665, AT3G06750, AT3G06780,
AT3G06880, AT3G06890, AT3G06895, AT3G06920, AT3G06950, AT3G07190, AT3G07195, AT3G07200, AT3G07300, AT3G07580, AT3G07590, AT3G08600, AT3G08910, AT3G08920, AT3G09030, AT3G09040, AT3G09050, AT3G09060, AT3G09410, AT3G09430, AT3G09480, AT3G09490, AT3G09510, AT3G09580, AT3G09585,
AT3G09590, AT3G09750, AT3G09925, AT3G09930, AT3G09960, AT3G10020, AT3G10195, AT3G10200, AT3G10250, AT3G10415, AT3G10590, AT3G10720, AT3G10790, AT3G11395, AT3G11420, AT3G11825, AT3G12030, AT3G12040, AT3G12502, AT3G12540, AT3G12650, AT3G12900, AT3G12950, AT3G12977, AT3G13030,
AT3G13226, AT3G13335, AT3G13437, AT3G13440, AT3G13500, AT3G13525, AT3G13594, AT3G13610, AT3G13662, AT3G13800, AT3G13820, AT3G13845, AT3G13880, AT3G14030, AT3G14140, AT3G14470, AT3G14740, AT3G15130, AT3G15250, AT3G15251, AT3G15357, AT3G15430, AT3G15518, AT3G15534, AT3G15548,
AT3G15550, AT3G15710, AT3G15930, AT3G16175, AT3G16300, AT3G16552, AT3G16560, AT3G16565, AT3G16700, AT3G16712, AT3G16940, AT3G17070, AT3G17140, AT3G17150, AT3G17152, AT3G17225, AT3G17410, AT3G17460, AT3G17490, AT3G17710, AT3G17770, AT3G17780, AT3G17920, AT3G18170, AT3G18450,
AT3G18580, AT3G18620, AT3G18640, AT3G18790, AT3G18930, AT3G19010, AT3G19120, AT3G19430, AT3G19610, AT3G19615, AT3G19630, AT3G19660, AT3G19663, AT3G19690, AT3G19790, AT3G19800, AT3G20160, AT3G20360, AT3G20380, AT3G20510, AT3G20530, AT3G20640, AT3G20730, AT3G21338, AT3G21340,
AT3G21351, AT3G21352, AT3G21620, AT3G21650, AT3G21781, AT3G21940, AT3G21960, AT3G21980, AT3G22020, AT3G22030, AT3G22060, AT3G22250, AT3G22410, AT3G22430, AT3G22510, AT3G22690, AT3G22845, AT3G23175, AT3G23390, AT3G23690, AT3G24068, AT3G24070, AT3G24518, AT3G24610, AT3G25400,
AT3G25950, AT3G25960, AT3G26440, AT3G26910, AT3G26930, AT3G26934, AT3G26950, AT3G27110, AT3G27120, AT3G27150, AT3G27400, AT3G27416, AT3G27420, AT3G27845, AT3G27930, AT3G27950, AT3G28193, AT3G28480, AT3G28490, AT3G28550, AT3G28630, AT3G29000, AT3G29033, AT3G29034, AT3G29075,
AT3G29430, AT3G29785, AT3G30390, AT3G31051, AT3G32047, AT3G32896, AT3G32905, AT3G33187, AT3G41761, AT3G42550, AT3G42970, AT3G43402, AT3G43890, AT3G44060, AT3G44180, AT3G44280, AT3G44326, AT3G44400, AT3G44700, AT3G44718, AT3G45180, AT3G45330, AT3G45390, AT3G45410, AT3G45420,
AT3G45440, AT3G45530, AT3G45660, AT3G46110, AT3G46170, AT3G46190, AT3G46280, AT3G46340, AT3G46360, AT3G46600, AT3G46690, AT3G46730, AT3G46850, AT3G46875, AT3G46880, AT3G46920, AT3G46930, AT3G46990, AT3G47000, AT3G47020, AT3G47050, AT3G47090, AT3G47100, AT3G47110, AT3G47380,
AT3G47670, AT3G47830, AT3G48080, AT3G48180, AT3G48205, AT3G48237, AT3G48240, AT3G48400, AT3G48440, AT3G48570, AT3G48640, AT3G48710, AT3G48860, AT3G49130, AT3G49200, AT3G49370, AT3G49400, AT3G49410, AT3G49610, AT3G50020, AT3G50160, AT3G50210, AT3G50270, AT3G50620, AT3G50651,
AT3G50790, AT3G50845, AT3G50860, AT3G50900, AT3G51057, AT3G51330, AT3G51340, AT3G51350, AT3G51360, AT3G51440, AT3G51450, AT3G51940, AT3G52060, AT3G52070, AT3G52105, AT3G52120, AT3G52500, AT3G52520, AT3G52700, AT3G53170, AT3G53600, AT3G54000, AT3G54070, AT3G54460, AT3G54520,
AT3G54530, AT3G54740, AT3G54750, AT3G54760, AT3G54780, AT3G55050, AT3G55410, AT3G55646, AT3G55677, AT3G55790, AT3G55840, AT3G56060, AT3G56750, AT3G56830, AT3G57020, AT3G57280, AT3G57440, AT3G57450, AT3G57460, AT3G57480, AT3G57540, AT3G57620, AT3G57640, AT3G57700, AT3G57760,
AT3G57790, AT3G57958, AT3G57960, AT3G58060, AT3G58200, AT3G58300, AT3G58310, AT3G58320, AT3G58520, AT3G58600, AT3G58610, AT3G58720, AT3G58770, AT3G58940, AT3G59052, AT3G59210, AT3G59300, AT3G59310, AT3G59320, AT3G59470, AT3G59570, AT3G59610, AT3G59695, AT3G59780, AT3G59800,
AT3G59830, AT3G60090, AT3G60290, AT3G60470, AT3G60540, AT3G60700, AT3G60770, AT3G60780, AT3G60860, AT3G60961, AT3G61300, AT3G61390, AT3G61560, AT3G61763, AT3G61770, AT3G61790, AT3G61800, AT3G61840, AT3G62080, AT3G62120, AT3G62190, AT3G62200, AT3G62220, AT3G62510, AT3G62735,
AT3G62810, AT3G62850, AT3G62988, AT3G63070, AT3G63270, AT3G63360, AT3G63380, AT4G00005, AT4G00200, AT4G00350, AT4G00905, AT4G00955, AT4G01245, AT4G01270, AT4G01335, AT4G01380, AT4G01700, AT4G01735, AT4G01740, AT4G01780, AT4G01860, AT4G01883, AT4G01890, AT4G01960, AT4G02200,
AT4G02250, AT4G02325, AT4G02360, AT4G02410, AT4G02480, AT4G02650, AT4G03020, AT4G03135, AT4G03260, AT4G03290, AT4G03440, AT4G03443, AT4G03460, AT4G03480, AT4G03965, AT4G05018, AT4G05250, AT4G07820, AT4G07940, AT4G08360, AT4G08380, AT4G08450, AT4G08460, AT4G08555, AT4G08691,
AT4G08850, AT4G08990, AT4G09110, AT4G09120, AT4G09130, AT4G09360, AT4G09420, AT4G09630, AT4G09770, AT4G09775, AT4G09780, AT4G09784, AT4G10220, AT4G10500, AT4G10540, AT4G10720, AT4G10730, AT4G10930, AT4G11000, AT4G11270, AT4G11355, AT4G11390, AT4G11393, AT4G11521, AT4G11550,
AT4G11630, AT4G11680, AT4G11690, AT4G11790, AT4G11860, AT4G11940, AT4G12010, AT4G12090, AT4G12360, AT4G12870, AT4G13130, AT4G13180, AT4G13330, AT4G13500, AT4G13550, AT4G13760, AT4G13955, AT4G13968, AT4G14165, AT4G14370, AT4G14385, AT4G14390, AT4G14450, AT4G14490, AT4G14500
